Organism: Homo sapiens
Source: miEAA, GO Annotations indirect mature

microRNAs (18):
hsa-miR-1199-3p hsa-miR-1233-5p hsa-miR-182-5p hsa-miR-1908-3p hsa-miR-196a-3p hsa-miR-339-5p hsa-miR-4446-5p hsa-miR-4510 hsa-miR-4755-5p hsa-miR-5006-3p hsa-miR-6127 hsa-miR-6129 hsa-miR-6130 hsa-miR-6133 hsa-miR-6760-5p hsa-miR-6778-5p hsa-miR-6853-5p hsa-miR-6873-5p

microRNA set: metal cation:proton antiporter activity (GO:0051139)
